Organism: Homo sapiens
Source: miEAA, miRTarBase mature

microRNAs (109):
hsa-miR-7703 hsa-miR-324-3p hsa-miR-3663-5p hsa-miR-6720-5p hsa-miR-6796-3p hsa-miR-1193 hsa-miR-124-3p hsa-miR-3689c hsa-miR-7152-3p hsa-miR-6788-5p hsa-miR-1304-3p hsa-miR-3913-5p hsa-miR-6779-5p hsa-miR-383-3p hsa-miR-149-3p hsa-miR-4768-3p hsa-miR-450a-1-3p hsa-miR-1273h-5p hsa-miR-1288-5p hsa-miR-30b-3p hsa-miR-215-5p hsa-miR-6511a-5p hsa-miR-5186 hsa-miR-4284 hsa-miR-766-3p
hsa-miR-5589-3p hsa-miR-4695-3p hsa-miR-548s hsa-miR-30c-1-3p hsa-miR-143-5p hsa-miR-2392 hsa-miR-4640-5p hsa-miR-7844-5p hsa-miR-221-5p hsa-miR-96-5p hsa-miR-4514 hsa-miR-6847-3p hsa-miR-887-5p hsa-miR-3135a hsa-miR-6785-5p hsa-miR-4683 hsa-miR-6883-5p hsa-miR-192-5p hsa-miR-4435 hsa-miR-18a-3p hsa-miR-6499-3p hsa-miR-6895-5p hsa-miR-6849-3p hsa-miR-4793-3p hsa-miR-8073
hsa-miR-6808-5p hsa-miR-3122 hsa-miR-4433a-3p hsa-miR-6888-5p hsa-miR-6790-3p hsa-miR-3650 hsa-miR-3120-5p hsa-miR-5698 hsa-miR-6514-3p hsa-miR-4477a hsa-miR-4457 hsa-miR-6741-3p hsa-miR-3187-3p hsa-miR-214-5p hsa-miR-4786-5p hsa-miR-7977 hsa-miR-24-3p hsa-miR-513b-5p hsa-miR-6780a-5p hsa-miR-3689b-3p hsa-miR-1271-5p hsa-miR-30c-2-3p hsa-miR-4755-3p hsa-miR-3689d hsa-miR-4252
hsa-miR-6873-5p hsa-miR-6893-5p hsa-miR-6811-3p hsa-miR-4638-5p hsa-miR-1910-3p hsa-miR-1913 hsa-miR-4288 hsa-miR-1231 hsa-miR-6821-3p hsa-miR-6513-5p hsa-miR-4728-5p hsa-miR-1307-3p hsa-miR-4701-5p hsa-miR-4726-5p hsa-miR-4692 hsa-miR-3689a-3p hsa-miR-378a-5p hsa-miR-624-3p hsa-miR-508-5p hsa-miR-7106-5p hsa-miR-588 hsa-miR-6512-3p hsa-miR-3714 hsa-miR-548at-5p hsa-miR-2276-3p
hsa-miR-410-3p hsa-miR-6890-3p hsa-miR-632 hsa-miR-183-5p hsa-miR-940 hsa-miR-6888-3p hsa-miR-3974 hsa-miR-6799-5p hsa-miR-129-5p

microRNA set: GINM1
